Organism: Homo sapiens
Source: Harmonizome dataset GeneRIF Biological Term Annotations
Set type: biological term
Association: gene-biological term associations from literature-supported statements describing functions of genes
Measurement: association by literature curation

Genes (70):
ACE, AGTR1, AKT1, ANXA5, BSG, CD24, CD55, CD59, CRP, CTLA4, CX3CL1, DUSP1, EDNRA, EDNRB, F3, FAS, FCGR2A, FCGR3B, FOXP3, HLA-B, HLA-DQA1, HLA-DQB1, HLA-DRB1, HMGB1, HMOX1,
HNRNPD, ICAM1, IFNG, IL10, IL15RA, IL1B, IL1R1, IL1RN, IL2RA, IL6, IRF5, KCND3, KCNIP2, KLRC2, MAPK14, MASP2, MBL2, MEFV, MIF, MMP1, MMP9, NFKB1, NLRP3, NOS3, NPPB,
PTK2, PTPN22, PTX3, RPS6KB1, SERPINH1, STAT4, TGFB1, TIMP4, TLR2, TLR4, TLR5, TNF, TNFSF13, TNFSF13B, TP53, TRIM21, TWIST1, UTS2, VCAM1, XRCC6

Set: rheumatic
